NONHSAG014614
Homo sapiens, miEAA, NPInter mature

microRNAs (3):
hsa-miR-154-3p, hsa-miR-485-3p, hsa-miR-6884-5p
